# positive regulation of establishment or maintenance of bipolar cell polarity regulating cell shape

Organism: Candidozyma auris
Source: Gene Ontology annotations
Aspect: biological process
Evidence codes: IEA electronic annotation

Any process that activates or increases the frequency, rate or extent of establishment or maintenance of bipolar cell polarity regulating cell shape.

Genes annotated directly (3):
- B9J08_004116: acts upstream of or within, IEA
- B9J08_000822: acts upstream of or within, IEA
- B9J08_000984: acts upstream of or within, IEA

Further genes annotated to more specific terms (1):
B9J08_003868

Identifier: GO:2000247
Parent terms: is a regulation of establishment or maintenance of bipolar cell polarity regulating cell shape; is a positive regulation of establishment or maintenance of cell polarity regulating cell shape
Regulates: positively regulates establishment or maintenance of bipolar cell polarity regulating cell shape
Child terms with annotated genes: positive regulation of establishment of bipolar cell polarity regulating cell shape (1)
